Connecting tubular cell, Fetal kidney
Homo sapiens, CellMarker 2.0

Papers: Single-cell transcriptomics reveals gene expression dynamics of human fetal kidney development. PLoS biology 2019 (PMID 30789893)
Tissue: Fetal kidney
Condition: normal

Marker genes (4):
- AKR1B1 (aldo-keto reductase family 1 member B): experiment (PMID 30789893)
- KRT17 (keratin 17): experiment (PMID 30789893)
- MUC6 (mucin 6, oligomeric mucus/gel-forming (gene/pseudogene)): experiment (PMID 30789893)
- STXBP6 (syntaxin binding protein 6): experiment (PMID 30789893)
